# disorganized stomach mucosa

Organism: Rattus norvegicus
Source: Rat Genome Database, Mammalian Phenotype annotations

derangement of the pattern of the mucous layer of the stomach wall

Genes whose perturbation gives this phenotype (1):
- Cplx1 (complexin 1): PMID:31875236

Identifier: MP:0005210
Synonyms: disorganised gastric mucosa
Parent terms: is a abnormal stomach mucosa morphology
